# ketoaciduria

Organism: Mus musculus
Source: Mouse Genome Informatics, Mammalian Phenotype annotations of single-gene genotypes

elevated amount of acetoacetate, 3-hydroxybutyrate (beta-hydroxybutyrate) and/or acetone in the urine, which are produced by fatty acid and carbohydrate metabolism and seen in conditions such as starvation and diabetes mellitus

Genes whose perturbation gives this phenotype (10):
- Pcca (propionyl-Coenzyme A carboxylase, alpha polypeptide): Pcca<tm1Tmiy>/Pcca<tm1Tmiy> PMID:11461925
- Bcat2 (branched chain aminotransferase 2, mitochondrial): Bcat2<m1Ytc>/Bcat2<m1Ytc> PMID:14755340
- Neurod1 (neurogenic differentiation 1): Neurod1<tm1Mjts>/Neurod1<tm1Mjts> PMID:9308961
- Slc13a2 (solute carrier family 13 (sodium-dependent dicarboxylate transporter), member 2): Slc13a2<tm1Smch>/Slc13a2<tm1Smch> PMID:17410095
- Slc25a19 (solute carrier family 25 (mitochondrial thiamine pyrophosphate carrier), member 19): Slc25a19<tm1Mjl>/Slc25a19<tm1Mjl> PMID:17035501
- Insr (insulin receptor): Insr<tm1Dac>/Insr<tm1Dac> PMID:8528241; Insr<tm1Jja>/Insr<tm1Jja> PMID:12459269
- Gstz1 (glutathione transferase zeta 1 (maleylacetoacetate isomerase)): Gstz1<tm1Jmfc>/Gstz1<tm1Jmfc> PMID:12052898
- Klf15 (Kruppel-like transcription factor 15): Klf15<tm1Jain>/Klf15<tm1Jain> PMID:17403374
- Cdk4 (cyclin dependent kinase 4): Cdk4<tm1Bbd>/Cdk4<tm1Bbd> PMID:10319860
- Pcbd1 (pterin 4 alpha carbinolamine dehydratase/dimerization cofactor of hepatocyte nuclear factor 1 alpha (TCF1) 1): Pcbd1<tm1Grc>/Pcbd1<tm1Grc> PMID:12011081

Identifier: MP:0002893
Synonyms: increased urine ketone body level; ketonuria
Parent terms: is a aciduria
